Disease: methylmalonic acidemia and homocysteinemia cblX type
Species: Rattus norvegicus
Database: Rat Genome Database disease ontology annotations
Description: A methylmalonic acidemia characterized by onset in infancy of severely delayed psychomotor development, failure to thrive, intellectual disability, and intractable epilepsy that has material basis in hemizygous or homozygous mutation in the HCFC1 gene on chromosome Xq28.
Identifier: DOID:0111814
Synonyms: combined defect in adenosylcobalamin and methylcobalamin synthesis, type cblX; HCFC1-RELATED CONDITION; MAXCX; METHYLMALONIC ACIDEMIA WITH HOMOCYSTINURIA, TYPE CBLX; methylmalonic aciduria with homocystinuria, type cblX; MRX3
Parent terms: is a X-linked recessive disease; is a Methylmalonic Aciduria and Homocystinuria; is a X-Linked Intellectual Developmental Disorders
Evidence codes: ISO sequence orthology; ISS sequence or structural similarity

Genes annotated directly (1):
- Hcfc1 (host cell factor C1): ISO from CTD; ISO from OMIM; ISO from ClinVar PMID:25741868; 1 more
